GO term: positive regulation of mitotic metaphase/anaphase transition
Species: Arabidopsis thaliana
Database: Gene Ontology annotations
Description: Any process that activates or increases the frequency, rate or extent of the cell cycle process in which a cell progresses from metaphase to anaphase during mitosis, triggered by the activation of the anaphase promoting complex by Cdc20/Sleepy homolog which results in the degradation of Securin.
Identifier: GO:0045842
Synonyms: up regulation of mitotic metaphase/anaphase transition; up-regulation of mitotic metaphase/anaphase transition; upregulation of mitotic metaphase/anaphase transition
Parent terms: is a regulation of mitotic metaphase/anaphase transition; is a positive regulation of mitotic nuclear division; is a positive regulation of mitotic sister chromatid separation; is a positive regulation of mitotic cell cycle phase transition; is a positive regulation of metaphase/anaphase transition of cell cycle
Regulates: positively regulates metaphase/anaphase transition of mitotic cell cycle
Aspect: biological process
Evidence codes: IBA biological aspect of ancestor

Genes annotated directly: involved in, IBA (6):
- APC11 (anaphase-promoting complex/cyclosome 11)
- APC6 (anaphase promoting complex 6)
- APC7 (tetratricopeptide repeat (TPR)-containing protein)
- APC8 (anaphase-promoting complex subunit 8)
- AT1G06590 (anaphase-promoting complex subunit)
- AT5G26640 (anaphase-promoting complex subunit 11 RING-H2 finger protein)
